Disease: cerebellar ataxia type 48
Species: Homo sapiens
Database: Alliance of Genome Resources disease annotations
Description: An autosomal dominant cerebellar ataxia characterized by mid-adult onset of gait ataxia and/or cognitive-affective symptoms that has material basis in heterozygous mutation in the STUB1 gene on chromosome 16p13.3.
Identifier: DOID:0111746
Synonyms: SCA48; spinocerebellar ataxia 48
Parent terms: is a autosomal dominant cerebellar ataxia
Evidence codes: IAGP association of genotype and phenotype

Associated genes (1):
- STUB1 (STIP1 homology and U-box containing protein 1): implicated, IAGP
